Organism: Homo sapiens
Source: DSigDB
Evidence: ChEMBL activity

Targets (1):
- PTPN1 (protein tyrosine phosphatase non-receptor type 1)

Compound: Anethole trithione
